GO term: tRNA (guanine(26)-N2)-dimethyltransferase activity
Species: Candida albicans SC5314
Database: Gene Ontology annotations
Description: Catalysis of the reaction:guanosine(26) in tRNA + 2 S-adenosyl-L-methionine = 2 H+ + N(2)-dimethylguanosine(26) in tRNA + 2 S-adenosyl-L-homocysteine.
Identifier: GO:0160104
Synonyms: tRNA (guanine(26)-N(2))-dimethyltransferase activity; tRNA (guanosine(26)-N(2))-dimethyltransferase activity; tRNA (m(2)2G26)dimethyltransferase
Parent terms: is a N-methyltransferase activity; is a tRNA (guanine) methyltransferase activity
Aspect: molecular function
Evidence codes: IBA biological aspect of ancestor

Genes annotated directly (1):
- TRM1 (tRNA (guanine26-N2)-dimethyltransferase): enables, IBA
